GOBP_REGULATION_OF_LEUKOCYTE_APOPTOTIC_PROCESS
Homo sapiens, MSigDB 2026.2.Hs, GO biological process

regulation of leukocyte apoptotic process

Exact source: GO:2000106

Members (68):
LGALS16, NOD2, CDKN2A, SIRT1, PIK3CD, CCR7, CCL21, RORC, PRKD2, HCLS1, IDO1, MIF, MERTK, ADAM17, FADD, TP53, PIK3CB, IL2, BIRC7, BMP4, LGALS9B, ARG2, FNIP1, AURKB, PTCRA,
LGALS9C, AXL, BTK, MIRLET7B, LYN, BCL10, BCL6, CD3G, RAPGEF2, FOXP1, CCL5, ADAM8, IL10, BBC3, CXCL12, ST3GAL1, RIPK3, FCAR, ZC3H8, PRELID1, PIP, ORMDL3, NOC2L, ANXA1, JAK3,
IRS2, LGALS9, IRF7, TSC22D3, LILRB1, MIR34A, MEF2C, CD274, PRKCQ, CCL19, HCAR2, GAS6, CCR5, SELENOS, LGALS3, PERP, GHSR, CD74
